Organism: Xenopus tropicalis
Source: Alliance of Genome Resources disease annotations
Evidence codes: IEA electronic annotation

Associated genes (5):
- cfh (complement factor H): implicated via orthology, IEA based on CFH (Hsa)
- ifng (interferon gamma): marker via orthology, IEA based on Ifng (Rno)
- il10 (interleukin 10): implicated via orthology, IEA based on IL10 (Hsa)
- LOC100497496 (coagulation factor XIII B chain): implicated via orthology, IEA based on CFH (Hsa)
- svep1l (sushi, von Willebrand factor type A, EGF and pentraxin domain containing 1 like): implicated via orthology, IEA based on CFH (Hsa)

Further genes annotated to more specific terms (93):
- ace (angiotensin I converting enzyme)
- adipoq (adiponectin, C1Q and collagen domain containing)
- akr1b1 (aldo-keto reductase family 1, member B1 (aldose reductase))
- apcs.2 (amyloid P component, serum, gene 2)
- apcs.3 (amyloid P component, serum gene 1)
- c2 (complement C2)
- c3 (complement C3)
- cat (catalase, gene 1)
- cat.2 (catalase, gene 2)
- cat.3 (catalase, gene 3)
- ccl4 (C-C motif chemokine ligand 4)
- ccl5 (chemokine (C-C motif) ligand 5)
- ccr2 (chemokine (C-C motif) receptor 2)
- cd40lg (CD40 ligand (TNF superfamily, member 5, hyper-IgM syndrome))
- cd59 (CD59 molecule (CD59 blood group))
- cfb (complement factor B)
- col2a1 (collagen, type II, alpha 1)
- cpb2 (carboxypeptidase B2)
- crp.1 (C-reactive protein, pentraxin-related, gene 1)
- crp.2 (C-reactive protein, pentraxin-related, gene 2)
- ctla4 (cytotoxic T-lymphocyte associated protein 4)
- cxcl2 (C-X-C motif chemokine ligand 2)
- cxcl8a (C-X-C motif chemokine ligand 8a gene 1)
- cxcl8a.2 (C-X-C motif chemokine ligand 8a gene 2)
- cxcl8b.2 (C-X-C motif chemokine ligand 8b gene 2)
- cyp1a1 (cytochrome P450 family 1 subfamily A member 1)
- dhcr7 (7-dehydrocholesterol reductase)
- edn1 (endothelin 1)
- f5 (coagulation factor V (proaccelerin, labile factor))
- fas (Fas cell surface death receptor)
- fut1 (fucosyltransferase 1 (H blood group))
- fut2 (fucosyltransferase 2 (H blood group))
- hmox1 (heme oxygenase 1)
- ikbkg (inhibitor of nuclear factor kappa B kinase subunit gamma)
- il18 (interleukin 18 gene 1)
- il1b (interleukin 1 beta)
- il21r (interleukin 21 receptor)
- il6 (interleukin 6)
- irf8 (interferon regulatory factor 8)
- itga2 (integrin subunit alpha 2)
- itgad (integrin subunit alpha D)
- LOC100485927 (toll-like receptor 2 type-2)
- LOC100487812 (galactoside 2-alpha-L-fucosyltransferase 2)
- LOC100491968 (complement C3)
- LOC100492134 (complement C3)
- LOC100492966 (A.superbus venom factor 1)
- LOC100494743 (intercellular adhesion molecule 5)
- LOC100494903 (intercellular adhesion molecule 5)
- LOC100496716 (interleukin-18)
- LOC100497569 (galactoside 2-alpha-L-fucosyltransferase 2)
- LOC100497748 (thrombomodulin)
- LOC100497762 (complement C3)
- LOC100497914 (complement C3)
- LOC101734099 (complement C3)
- LOC101735096 (integrin alpha-D)
- LOC105946710 (C-C motif chemokine 4 homolog)
- LOC105946938 (interleukin-1 beta-like)
- LOC108646250 (complement C3)
- LOC116406858 (high affinity immunoglobulin gamma Fc receptor I-like)
- LOC116406860 (Fc receptor-like protein 3)
- LOC116407803 (integrin alpha-M-like)
- mbl2 (mannose binding lectin 2)
- mhc1-uaa (major histocompatibility complex, class I, UA alpha chain)
- mhc1-uca (major histocompatibility complex, class 1, UC alpha chain)
- mhc2-dab (major histocompatibility complex, class II, DA beta)
- mhc2-dma (major histocompatibility complex, class II, DM alpha)
- mhc2-dmb (major histocompatibility complex, class II, DM beta)
- mmp2 (matrix metallopeptidase 2)
- mmp9.2 (matrix metallopeptidase 9 gene 2)
- nos2 (nitric oxide synthase 2)
- nos3 (nitric oxide synthase 3)
- pon2 (paraoxonase 2)
- proz (protein Z, vitamin K-dependent plasma glycoprotein)
- ptpn22 (protein tyrosine phosphatase non-receptor type 22)
- serpine1 (serpin peptidase inhibitor, clade E (nexin, plasminogen activator inhibitor type 1), member 1)
- serpinf1 (serpin peptidase inhibitor, clade F (alpha-2 antiplasmin, pigment epithelium derived factor), member 1)
- slc11a1 (solute carrier family 11 member 1)
- sod1 (superoxide dismutase 1)
- stat3 (signal transducer and activator of transcription 3 gene 1)
- stat3.2 (signal transducer and activator of transcription 3, gene 2)
- stat4 (signal transducer and activator of transcription 4)
- tgfb1 (transforming growth factor beta 1)
- thbd (thrombomodulin)
- tlr2 (toll like receptor 2)
- tlr3 (toll like receptor 3)
- tnf (tumor necrosis factor)
- tnfrsf1a (TNF receptor superfamily member 1A)
- vdr (vitamin D receptor)
- vegfa (vascular endothelial growth factor A)
- vegfb (vascular endothelial growth factor B)
- vim (vimentin)
- vwf (von Willebrand factor)
- XB22062350 (provisional ortholog of N-acetyltransferase 2)

Disease: panuveitis
An uveitis that is characterized by inflammation of all layers of the uvea (middle layer) of the eye, which includes the iris, ciliary body, and choroid.
Identifier: DOID:12030
Synonyms: diffuse uveitis
Parent terms: is a uveitis
Child terms with annotated genes: sympathetic ophthalmia (1); posterior uveitis (15); anterior uveitis (92)
